microRNA set: HNRNPU
Species: Homo sapiens
Database: miEAA, NPInter precursor

microRNAs (2):
hsa-mir-30c-1 hsa-mir-26a-1
